leucettine L41
Homo sapiens, Probes & Drugs

Targets (29):
- CCNT1 (cyclin T1): biochemical pActivity 4.75
- CDK5 (cyclin dependent kinase 5): biochemical pActivity 6.39
- CDK5R1 (cyclin dependent kinase 5 regulatory subunit 1): biochemical pActivity 6.39
- CDK9 (cyclin dependent kinase 9): biochemical pActivity 4.75
- CLK1 (CDC like kinase 1): inhibitor; biochemical pActivity 7.25; cellular pActivity 7.29
- CLK2 (CDC like kinase 2): biochemical pActivity 6.34; cellular pActivity 5.72
- CLK3 (CDC like kinase 3): inhibitor; biochemical pActivity 5.6; cellular pActivity 5.8
- CLK4 (CDC like kinase 4): biochemical pActivity 7.42; cellular pActivity 7.67
- CNR1 (cannabinoid receptor 1): biochemical pActivity 6.5
- CSNK2A1 (casein kinase 2 alpha 1): biochemical pActivity 6.5
- CSNK2A2 (casein kinase 2 alpha 2): biochemical pActivity 6.5
- CSNK2A3 (casein kinase 2 alpha 3): biochemical pActivity 6.29
- CSNK2B (casein kinase 2 beta): biochemical pActivity 6.42
- DYRK1A (dual specificity tyrosine phosphorylation regulated kinase 1A): inhibitor; biochemical pActivity 7.62; cellular pActivity 7.61
- DYRK1B (dual specificity tyrosine phosphorylation regulated kinase 1B): biochemical pActivity 7.21; cellular pActivity 7.06
- DYRK2 (dual specificity tyrosine phosphorylation regulated kinase 2): inhibitor; biochemical pActivity 9.46
- DYRK3 (dual specificity tyrosine phosphorylation regulated kinase 3): biochemical pActivity 6.5
- DYRK4 (dual specificity tyrosine phosphorylation regulated kinase 4): inhibitor; biochemical pActivity 6.28; cellular pActivity 6.09
- GSK3-BETA: biochemical pActivity 6.22
- GSK3A (glycogen synthase kinase 3 alpha): biochemical pActivity 6.22
- GSK3B (glycogen synthase kinase 3 beta): biochemical pActivity 6.25; cellular pActivity 6.32
- HIPK1 (homeodomain interacting protein kinase 1): biochemical pActivity 6.5
- HIPK3 (homeodomain interacting protein kinase 3): biochemical pActivity 6.64
- IRAK1 (interleukin 1 receptor associated kinase 1): biochemical pActivity 6.03
- PIKFYVE (phosphoinositide kinase, FYVE-type zinc finger containing): biochemical pActivity 5.22
- PIM1 (Pim-1 proto-oncogene, serine/threonine kinase): inhibitor; biochemical pActivity 8.39
- SLK (STE20 like kinase): biochemical pActivity 7.68
- TAOK1 (TAO kinase 1): biochemical pActivity 5.77
- VAC14 (VAC14 component of PIKFYVE complex): biochemical pActivity 4.82
